encephalitis/encephalopathy, mild, with reversible myelin vacuolization
Homo sapiens, GenCC gene-disease validity submissions

Identifier: MONDO:0020853

Genes (1):
- MYRF (myelin regulatory factor): limited (autosomal dominant, Ambry Genetics); limited (unknown, Labcorp Genetics (formerly Invitae)) PMID:29265453 PMID:29343252
